Cell type: Myeloid cells, Liver
Species: Homo sapiens
Database: singleCellBase
Subtypes: Myeloid-derived cells; Monocytes/macrophages
Papers: Single-cell landscape of the ecosystem in early-relapse hepatocellular carcinoma | Inflammasome Priming Mediated via Toll-Like Receptors 2 and 4, Induces Th1-Like Regulatory T Cells in De Novo Autoimmune Hepatitis | Onco-fetal Reprogramming of Endothelial cellss Drives Immunosuppressive Macrophages in Hepatocellular Carcinoma
Tissue: Liver

Markers, PMID 33357445 (2):
LYZ, C1QB

Markers, PMID 30072988 (3):
CARD19, HMGB1, TIMP1

Markers, PMID 30072988 (1):
TNFAIP3

Markers, PMID 30072988 (1):
TNFAIP3

Markers, PMID 32976798 (2):
- CD14 (CD14 molecule)
- LYZ (lysozyme)
